microRNA set: CDK10
Species: Homo sapiens
Database: miEAA, miRTarBase mature

microRNAs (2):
- hsa-miR-197-3p
- hsa-miR-210-3p
